PIM1
Homo sapiens, miEAA, miRTarBase mature

microRNAs (43):
hsa-miR-4434, hsa-miR-583, hsa-miR-4261, hsa-miR-210-3p, hsa-miR-1-3p, hsa-miR-584-3p, hsa-miR-1272, hsa-miR-3619-5p, hsa-miR-124-3p, hsa-miR-4531, hsa-miR-4496, hsa-miR-4736, hsa-miR-214-3p, hsa-miR-33a-5p, hsa-miR-195-5p, hsa-miR-424-5p, hsa-miR-26b-5p, hsa-miR-620, hsa-miR-4763-3p, hsa-miR-4516, hsa-miR-192-5p, hsa-miR-15a-5p, hsa-miR-761, hsa-miR-497-5p, hsa-miR-1246,
hsa-miR-15b-5p, hsa-miR-215-5p, hsa-miR-486-5p, hsa-miR-1207-5p, hsa-miR-1270, hsa-miR-33b-5p, hsa-miR-7850-5p, hsa-miR-542-3p, hsa-miR-5581-3p, hsa-miR-16-5p, hsa-miR-651-3p, hsa-miR-1252-5p, hsa-miR-101-3p, hsa-miR-7150, hsa-miR-5703, hsa-miR-335-5p, hsa-miR-26a-5p, hsa-miR-6838-5p
